phospholipid transfer activity
Homo sapiens, Harmonizome dataset GO Molecular Function Annotations 2023

Link: http://amigo.geneontology.org/amigo/term/GO:0120014
Set type: molecular function
Association: gene-molecular function associations from curated gene annotations
Measurement: association by literature curation

Genes (24):
ABCA3 BLTP1 C2CD2L CERT1 CPTP ESYT1 GLTP GLTPD2 MTTP OSBPL2 PITPNA PITPNB PITPNC1 PITPNM1 PITPNM2 PITPNM3 PLEKHA8P1 PLTP PRELID1 PRELID2 PRELID3A PRELID3B TIPE3 TRIAP1
